# autophagosome-lysosome fusion

Organism: Rattus norvegicus
Source: Gene Ontology annotations
Aspect: biological process
Evidence codes: IBA biological aspect of ancestor; IEA electronic annotation; ISO sequence orthology; ISS sequence or structural similarity

The process in which autophagosomes, double-membraned vesicles containing cytoplasmic material, fuse with a vacuole (yeast) or lysosome (e.g. mammals and insects). In the case of yeast, inner membrane-bounded structures (autophagic bodies) appear in the vacuole. Fusion provides an acidic environment and digestive function to the interior of the autophagosome.

Genes annotated directly (11):
- Atp13a2 (ATPase cation transporting 13A2): involved in, IBA; IEA; ISO
- Diaph3 (diaphanous-related formin 3): acts upstream of or within, ISO
- Epg5 (ectopic P-granules 5 autophagy tethering factor): involved in, IBA
- Lmx1b (LIM homeobox transcription factor 1 beta): acts upstream of, ISO
- Pip4k2b (phosphatidylinositol-5-phosphate 4-kinase type 2 beta): involved in, ISS; ISO
- Plekhm1 (pleckstrin homology and RUN domain containing M1): involved in, ISS; ISO
- Rab2a (RAB2A, member RAS oncogene family): involved in, ISS; ISO
- Rab39a (RAB39A, member RAS oncogene family): involved in, IEA; ISO
- Rubcnl (rubicon like autophagy enhancer): involved in, IBA; IEA; ISO
- Vps18 (VPS18 core subunit of CORVET and HOPS complexes): involved in, IEA; ISO
- Ykt6 (YKT6 vesicular SNARE protein): involved in, IBA

Genes annotated directly: involved in, ISO (7):
Cln3, Tom1, Vps11, Vps16, Vps33a, Vps39, Vps41

Genes annotated directly: involved in, ISS; IEA; ISO (4):
Stx17 C9orf72 Arl8b Pip4k2a

Identifier: GO:0061909
Synonyms: autophagosome-vacuole fusion
Parent terms: is a vesicle fusion; part of macroautophagy
